linear polyubiquitin binding
Arabidopsis thaliana, Gene Ontology annotations

Binding to a linear polymer of ubiquitin. Linear ubiquitin polymers are formed by linking the amino-terminal methionine (M1) of one ubiquitin molecule to the carboxy-terminal glycine (G76) of the next.

Identifier: GO:1990450
Synonyms: M1-linked ubiquitin chain binding
Parent terms: is a ubiquitin binding
Aspect: molecular function
Evidence codes: IDA direct assay

Genes annotated directly (1):
- UBP14 (ubiquitin-specific protease 14): enables, IDA PMID:32859753
